Organism: Escherichia coli K-12
Source: Gene Ontology annotations
Aspect: molecular function
Evidence codes: IDA direct assay; IEA electronic annotation

Genes annotated directly (1):
- speE: enables, IDA PMID:4572733; IEA

GO term: thermospermine synthase activity
Catalysis of the reaction: S-adenosyl-L-methioninamine + spermidine = S-methyl-5'-thioadenosine + thermospermine + H+.
Identifier: GO:0010487
Parent terms: is a transferase activity, transferring alkyl or aryl (other than methyl) groups
